Organism: Homo sapiens
Source: Enrichr library Rummagene kinases
Set type: gene sets mined from supplementary tables of open-access papers
Resource: https://rummagene.com/

Genes (12):
- RSPH10B (radial spoke head 10 homolog B)
- RSRC2 (arginine and serine rich coiled-coil 2)
- SCAND1 (SCAN domain containing 1)
- RSPH9 (radial spoke head component 9)
- RPS6KA4 (ribosomal protein S6 kinase A4)
- RSPO3 (R-spondin 3)
- RSPH10B2 (radial spoke head 10 homolog B2)
- RPIA (ribose 5-phosphate isomerase A)
- RSAD2 (radical S-adenosyl methionine domain containing 2)
- SAT1 (spermidine/spermine N1-acetyltransferase 1)
- S100A11 (S100 calcium binding protein A11)
- SCAP (SREBF chaperone)

Set: PMC3898078-1471-2164-15-40-S1.pdf-72-ROCK2 ROCK2
Study: PMC3898078
